# ZNF479 (zinc finger protein 479)

Organism: Homo sapiens
Source: ChEA3 tissue library, brain
Content: genes co-expressed with the factor in samples of this tissue

Co-expressed genes (300):
OR7A3P, OR2W5, CYCSP43, CH507-216K13.1, CTB-10G5.1, OR8G2P, TRBV29-1, TRBV29OR9-2, RP11-146E13.5, RP11-757O6.7, PRYP3, NANOGP2, RPL7AP61, AC005559.3, RP1-69B13.2, LRRC52, CDRT15P14, RP11-154P18.2, CICP13, WASF2, HCG4B, SPATA31D2P, CTC-559E9.2, C5orf46, RXFP4,
ZNF816, INHBC, MTND6P15, ZNF302, AGGF1P9, OR7E163P, HM190170.1, AC067940.1, ZNF890P, RP11-703I16.3, AC115115.4, STK33P1, BTN3A2, COL6A4P1, CFAP418, RPL23AP48, NAMPTP2, NTF4, RP11-686D22.6, ZNF630, ACTR6, PABPN1L, IFNA1, TTLL2, RP11-681N23.1,
SLC31A1P1, PAQR5, GABRR3, GAGE2E, LA16C-60G3.8, BANF1P2, ASS1P9, DNASE2B, VDAC1P6, AF224669.3, TAAR9, RPS3AP41, RP11-68D16.2, RP11-435I10.5, UBE2V2P3, RP11-885L14.1, RP11-426L16.10, KRT18P60, IFNA13, BROX, RPSAP48, ME2, PRR9, SP100, RPL7P61,
VN1R8P, DNAAF4, HSFY1, GJA6P, CCDC27, RP11-51L5.1, LRRC69, RPL17P2, CT476828.21, CT476828.5, MAGEB2, RP11-1J11.1, HSFY2, RPS6KA6, CHCHD2P9, CT45A3, RP11-124D9.1, TPBG, RP11-157L3.6, KLLN, DAW1, RP11-638O6.1, RP11-342F21.1, EIF1P7, AC114812.9,
RP11-104C4.6, MUC2, RPL21P33, RCC2P1, AC108059.2, RP3-497J21.1, ASS1P7, RP11-441M10.1, AC007272.3, MARVELD2, FOXB2, PBX4, UBA52P7, AC005740.3, STAB2, PTTG2, ZNF426, ASB11, HSPD1P8, RP11-137D19.1, HNRNPCP1, RP11-356O24.1, RP11-210K20.6, PSAT1P4, CTD-2593A12.4,
RP11-419M24.5, RP11-677M14.6, PSMA2P1, RP11-235D19.4, RPL22P19, FGF8, NPY2R, CATSPER1, RPS3AP26, FTLP8, AC008834.2, RP11-616K22.1, TNFSF13B, SPRTN, AC002429.5, OR7E38P, GYG1P3, RP11-707O23.5, MOB1AP2, RP11-193H5.8, PANK1, HES7, SNRPCP2, RP11-415I12.1, RP11-296P7.4,
AC073464.6, DDX18P6, CLDN1, NIPAL4, TXNP4, AC018463.5, RP11-90H3.1, AC079767.3, HS3ST1, SNX3P1X, TUFMP1, RPL5P20, PLEKHA3, METAP2, RPL23A, RP11-927P21.12, AC010975.2, OR11H7, METTL24, TMEM106B, DGKZP1, RP11-693J15.3, FFAR2, AC004158.1, KATNBL1P6,
RPL6P27, RPL32P26, C10orf62, ZNF75A, RP11-144O23.8, FFAR1, RP11-346E8.1, FAAHP1, CTD-2313D3.1, DBX2, MS4A2, AP000357.4, TMEM238, RP3-455H14.1, AC009950.1, TMEM47, RP11-46B11.2, NR1H4, OR7E55P, CTD-2021A8.2, RP4-566D2.1, PRPF38AP1, RP11-7D5.2, RP11-341B24.3, DNAJA1,
ADGRL4, MZT1P1, RNASE13, GOLM2P1, RP11-490D19.8, TYW5, RP11-193H5.2, GXYLT1P6, RHOJ, CTD-2158P22.1, RP1, SERTM2, SAMD11P1, KCNJ15, NR5A1, CBX3P9, RPL12P6, ITGAX, EEF1A1P29, RP11-108B14.4, YWHAEP1, TUBB8P8, CAMKMT, MTMR6, AC092155.1,
RP11-38O23.4, RTN4IP1, RP11-466F5.3, RP4-612B18.3, RP11-407P2.1, HDDC3, TMA16P1, UBL5P1, SYTL5, ABHD17AP3, SPRED2, ZBTB3, RP11-215A21.2, AC004754.3, ZBTB8A, ZNF414, CTRB2, RP11-438N5.2, FTLP2, RP11-274J15.2, ACE3P, CLUHP4, PDCL3P6, H4C9, GTF2IP3,
RP11-555K12.1, RUNX3, RPS3AP39, RP11-73M18.11, RP11-354K4.1, RPL18AP8, NBEAP3, ORAI3, CFAP263, CEBPZ, RPL31P35, RPL21P43, NXT2, RP4-654H19.2, ENKD1, OR6E1P, RPL7P7, RPL7P54, RP11-51O6.1, COMMD10, MS4A12, SCAI, ZNF493, SLC4A1, RP11-740N7.4,
PGAM2, RELL1, AC092569.2, RP11-331H2.3, ZNF286A, NOSTRIN, HNRNPA1P42, GYG1P1, HTATSF1P1, SHOX, SFT2D1, RP11-109L13.1, RP11-50D9.1, PTGIR, AC092578.1, GBP1P1, TRABD2A, TSSK6, VDAC1P8, RP11-176H8.1, CGGBP1, RP11-430C1.2, RP11-468E2.4, CTD-2206G10.2, OOEP
